Gene set: DBP10
Species: Saccharomyces cerevisiae
Database: YeastEnrichr library PPI Hubs BioGRID 2018
Set type: interaction partners of the named gene

Genes (62):
DIA2, MAK21, EBP2, LSP1, NOC4, MAK5, DVL2, GUS1, SSF1, TMA46, DRS1, VAM6, CCR4, RTT107, RIO2, DHH1, PUF3, MTR4, LOC1, SSE1, MRT4, ESA1, NOP15, NOP7, TMA108,
NAT1, RPC82, SPB1, CIC1, NOP4, UBC9, RLP7, MLP2, TIF6, CKA1, RRP14, DBP10, RRP1, SPT5, NUG1, RVS167, HAS1, PRP43, NOP13, ULP2, YTM1, PUF6, FPR3, NOP2, DSN1,
CBF5, NOG1, NSA1, NOP12, RPF2, NOC2, HTA2, RPL16A, RPL5, SPB4, ERB1, BRX1
